microRNA set: WDR92
Species: Homo sapiens
Database: miEAA, miRTarBase mature

microRNAs (84):
- hsa-miR-1237-3p
- hsa-miR-1247-3p
- hsa-miR-4433b-3p
- hsa-miR-520h
- hsa-miR-129-5p
- hsa-miR-150-5p
- hsa-miR-640
- hsa-miR-526b-3p
- hsa-miR-93-5p
- hsa-miR-20a-5p
- hsa-miR-575
- hsa-miR-4485-5p
- hsa-miR-6506-5p
- hsa-miR-520d-3p
- hsa-miR-6848-3p
- hsa-miR-378a-5p
- hsa-miR-20b-5p
- hsa-miR-520b-3p
- hsa-miR-6814-5p
- hsa-miR-1193
- hsa-miR-4662a-5p
- hsa-miR-1976
- hsa-miR-302d-3p
- hsa-miR-4722-3p
- hsa-miR-4679
- hsa-miR-4433a-3p
- hsa-miR-4465
- hsa-miR-6807-5p
- hsa-miR-520c-3p
- hsa-miR-106a-5p
- hsa-miR-122-3p
- hsa-miR-6741-3p
- hsa-miR-3151-3p
- hsa-miR-520e-3p
- hsa-miR-4772-3p
- hsa-miR-4762-3p
- hsa-miR-6843-3p
- hsa-miR-5011-5p
- hsa-miR-302c-3p
- hsa-miR-5089-5p
- hsa-miR-4676-5p
- hsa-miR-4731-5p
- hsa-miR-498-5p
- hsa-miR-519d-3p
- hsa-miR-8055
- hsa-miR-2392
- hsa-miR-5589-5p
- hsa-miR-4700-3p
- hsa-miR-4284
- hsa-miR-6778-3p
- hsa-miR-26a-5p
- hsa-miR-6890-3p
- hsa-miR-6747-3p
- hsa-miR-373-3p
- hsa-miR-302b-3p
- hsa-miR-6849-3p
- hsa-miR-8070
- hsa-miR-520a-3p
- hsa-miR-3192-3p
- hsa-miR-1264
- hsa-miR-6759-3p
- hsa-miR-562
- hsa-miR-186-3p
- hsa-miR-6727-3p
- hsa-miR-512-3p
- hsa-miR-302a-3p
- hsa-miR-26b-5p
- hsa-miR-1304-3p
- hsa-miR-6504-3p
- hsa-miR-4638-5p
- hsa-miR-619-5p
- hsa-miR-7151-3p
- hsa-miR-6858-3p
- hsa-miR-372-3p
- hsa-miR-1277-5p
- hsa-miR-5697
- hsa-miR-1297
- hsa-miR-1307-3p
- hsa-miR-520g-3p
- hsa-miR-190a-3p
- hsa-miR-302e
- hsa-miR-1281
- hsa-miR-17-5p
- hsa-miR-106b-5p
